GO term: G-protein alpha-subunit binding
Species: Canis lupus familiaris
Database: Gene Ontology annotations
Description: Binding to a G-protein alpha subunit. The alpha subunit binds a guanine nucleotide.
Identifier: GO:0001965
Synonyms: G-alpha protein subunit binding
Parent terms: is a protein binding
Aspect: molecular function
Evidence codes: IBA biological aspect of ancestor; IEA electronic annotation

Genes annotated directly: enables, IBA; IEA (5):
RIC8B, RIC8A, ADGRV1, GPSM2, OPRM1

Genes annotated directly: enables, IEA (17):
- RGS22 (regulator of G protein signaling 22)
- F2R (coagulation factor II thrombin receptor)
- RGS10 (regulator of G protein signaling 10)
- GPSM1 (G protein signaling modulator 1)
- CCDC88A (coiled-coil domain containing 88A)
- RGS1 (regulator of G protein signaling 1)
- DRD1 (dopamine receptor D1)
- RGS2 (regulator of G protein signaling 2)
- DRD2 (dopamine receptor D2)
- GAS2L2 (growth arrest specific 2 like 2)
- HTR2B (5-hydroxytryptamine receptor 2B)
- CCDC88C (coiled-coil domain containing 88C)
- F2RL1 (F2R like trypsin receptor 1)
- RGS14 (regulator of G protein signaling 14)
- A0A8I3P647
- SASH1 (SAM and SH3 domain containing 1)
- NPY2R (neuropeptide Y receptor Y2)
